Organism: Pseudomonas aeruginosa PAO1
Source: Gene Ontology annotations
Aspect: biological process
Evidence codes: IBA biological aspect of ancestor; IEA electronic annotation

Genes annotated directly (3):
- PA3958 (hypothetical protein): involved in, IBA
- PA5002 (hypothetical protein): involved in, IEA
- PA5488 (hypothetical protein): involved in, IBA

GO term: GPI anchor biosynthetic process
The chemical reactions and pathways resulting in the formation of a glycosylphosphatidylinositol (GPI) anchor that attaches some membrane proteins to the lipid bilayer of the cell membrane. The phosphatidylinositol group is linked via the C-6 hydroxyl residue of inositol to a carbohydrate chain which is itself linked to the protein via an ethanolamine phosphate group, its amino group forming an amide linkage with the C-terminal carboxyl of the protein. Some GPI anchors have variants on this canonical linkage.
Identifier: GO:0006506
Synonyms: glycosylphosphatidylinositol biosynthesis; glycosylphosphatidylinositol biosynthetic process; GPI anchor anabolism; GPI anchor biosynthesis; GPI anchor formation; GPI anchor synthesis
Parent terms: is a GPI anchor metabolic process; is a glycolipid biosynthetic process; is a glycerophospholipid biosynthetic process; part of GPI anchored protein biosynthesis
